microRNA set: NONMMUG038253
Species: Mus musculus
Database: miEAA, NPInter mature

microRNAs (13):
mmu-miR-1251-5p mmu-miR-129-2-3p mmu-miR-136-5p mmu-miR-154-5p mmu-miR-1961 mmu-miR-205-5p mmu-miR-208a-3p mmu-miR-433-3p mmu-miR-488-3p mmu-miR-499-5p mmu-miR-6386 mmu-miR-6901-5p mmu-miR-98-5p
